# DNA ligase IV deficiency

Organism: Xenopus tropicalis
Source: Alliance of Genome Resources disease annotations
Evidence codes: IEA electronic annotation

A combined T cell and B cell immunodeficiency that has material basis in a mutation in the LIG4 gene, a DNA ligase, encoding a protein essential for V(D)J recombination and DNA double-strand break (DSB) repair through nonhomologous end joining (NHEJ). Patients present with immunodeficiency and developmental and growth delay.

Associated genes (1):
- lig4 (ligase IV, DNA, ATP-dependent): implicated via orthology, IEA based on LIG4 (Hsa), Lig4 (Mmu)

Identifier: DOID:0060021
Synonyms: DNA Ligase IV Syndrome; LIG4-related disorder; LIG4-related disorders; LIG4 Syndrome
Parent terms: is a autosomal recessive disease; is a combined T cell and B cell immunodeficiency; is a Growth Disorders; is a Craniofacial Abnormalities
